Organism: Homo sapiens
Source: Harmonizome dataset Kinase Library Serine Threonine Kinome Atlas
Set type: kinase
Association: substrate-kinase associations from high-thorughput phosphoproteomics data
Measurement: protein phosphorylation by PSPA

Genes (100):
- CDK12 (cyclin dependent kinase 12)
- IRS4 (insulin receptor substrate 4)
- BIRC6 (baculoviral IAP repeat containing 6)
- ARHGAP11A (Rho GTPase activating protein 11A)
- EP300 (EP300 lysine acetyltransferase)
- EIF5B (eukaryotic translation initiation factor 5B)
- TTN (titin)
- LRCH2 (leucine rich repeats and calponin homology domain containing 2)
- EHBP1 (EH domain binding protein 1)
- CASP7 (caspase 7)
- DMAP1 (DNA methyltransferase 1 associated protein 1)
- TSC22D4 (TSC22 domain family member 4)
- TRA2B (transformer 2 beta homolog)
- EPS8 (EGFR pathway substrate 8, signaling adaptor)
- CDK13 (cyclin dependent kinase 13)
- CDK16 (cyclin dependent kinase 16)
- TBC1D4 (TBC1 domain family member 4)
- SPEN (spen family transcriptional repressor)
- KIF2C (kinesin family member 2C)
- CIC (capicua transcriptional repressor)
- PER1 (period circadian regulator 1)
- TRMO (tRNA methyltransferase O)
- TACC2 (transforming acidic coiled-coil containing protein 2)
- MKI67 (marker of proliferation Ki-67)
- SLC25A3 (solute carrier family 25 member 3)
- PLIN5 (perilipin 5)
- ZNF24 (zinc finger protein 24)
- RNMT (RNA guanine-7 methyltransferase)
- TCF25 (TCF25 ribosome quality control complex subunit)
- ABHD11 (abhydrolase domain containing 11)
- ARHGAP19 (Rho GTPase activating protein 19)
- FRMD4B (FERM domain containing 4B)
- SF3B1 (splicing factor 3b subunit 1)
- ADD3 (adducin 3)
- ADD2 (adducin 2)
- ADD1 (adducin 1)
- CENPA (centromere protein A)
- FARP2 (FERM, ARH/RhoGEF and pleckstrin domain protein 2)
- PTGDR2 (prostaglandin D2 receptor 2)
- CTR9 (CTR9 component of Paf1/RNA polymerase II complex)
- TNRC6C (trinucleotide repeat containing adaptor 6C)
- CUL4B (cullin 4B)
- FMNL2 (formin like 2)
- SRSF4 (serine and arginine rich splicing factor 4)
- SRSF7 (serine and arginine rich splicing factor 7)
- SRSF2 (serine and arginine rich splicing factor 2)
- AKAP7 (A-kinase anchoring protein 7)
- SHC1 (SHC adaptor protein 1)
- RBM34 (RNA binding motif protein 34)
- BCCIP (BRCA2 and CDKN1A interacting protein)
- KDM1A (lysine demethylase 1A)
- SLC4A1AP (solute carrier family 4 member 1 adaptor protein)
- SUPT16H (SPT16 homolog, facilitates chromatin remodeling subunit)
- DKC1 (dyskerin pseudouridine synthase 1)
- MYBBP1A (MYB binding protein 1a)
- CTNNA1 (catenin alpha 1)
- ZC3H14 (zinc finger CCCH-type containing 14)
- LMNA (lamin A/C)
- CLK3 (CDC like kinase 3)
- PDCD11 (programmed cell death 11)
- PDGFRA (platelet derived growth factor receptor alpha)
- ATRX (ATRX chromatin remodeler)
- PHF6 (PHD finger protein 6)
- BMS1 (BMS1 ribosome biogenesis factor)
- ZNF830 (zinc finger protein 830)
- ILF3 (interleukin enhancer binding factor 3)
- ASXL2 (ASXL transcriptional regulator 2)
- EFCAB14 (EF-hand calcium binding domain 14)
- PGBD3 (piggyBac transposable element derived 3)
- HNRNPA3 (heterogeneous nuclear ribonucleoprotein A3)
- FXR2 (FMR1 autosomal homolog 2)
- RBM25 (RNA binding motif protein 25)
- NCAPH2 (non-SMC condensin II complex subunit H2)
- ZCCHC17 (zinc finger CCHC-type containing 17)
- TMPO (thymopoietin)
- INCENP (inner centromere protein)
- TNS2 (tensin 2)
- KCNK12 (potassium two pore domain channel subfamily K member 12)
- LMCD1 (LIM and cysteine rich domains 1)
- EIF2S2 (eukaryotic translation initiation factor 2 subunit beta)
- EFR3A (EFR3 homolog A)
- CENPK (centromere protein K)
- ARHGEF26 (Rho guanine nucleotide exchange factor 26)
- NOPCHAP1 (NOP protein chaperone 1)
- PALS2 (protein associated with LIN7 2, MAGUK p55 family member)
- APIP (APAF1 interacting protein)
- ESF1 (ESF1 nucleolar pre-rRNA processing protein)
- BARD1 (BRCA1 associated RING domain 1)
- TGM1 (transglutaminase 1)
- IFI16 (interferon gamma inducible protein 16)
- NIFK (nucleolar protein interacting with the FHA domain of MKI67)
- SF1 (splicing factor 1)
- NOP58 (NOP58 ribonucleoprotein)
- PPFIBP1 (PPFIB scaffold protein 1)
- NOS3 (nitric oxide synthase 3)
- NAT10 (N-acetyltransferase 10)
- RCC1 (regulator of chromosome condensation 1)
- CCNH (cyclin H)
- HMGB1 (high mobility group box 1)
- RRP15 (ribosomal RNA processing 15 homolog)

Gene set: MLK3
mitogen-activated protein kinase kinase kinase 11. The protein encoded by this gene is a member of the serine/threonine kinase family. This kinase contains a SH3 domain and a leucine zipper-basic motif. This kinase preferentially activates MAPK8/JNK kinase, and functions as a positive regulator of JNK signaling pathway. This kinase can directly phosphorylate, and activates IkappaB kinase alpha and beta, and is found to be involved in the transcription activity of NF-kappaB mediated by Rho family GTPases and CDC42. [provided by RefSeq, Jul 2008] (NCBI Entrez Gene Database, 4296)
